activation of MAPK activity (GO:0000187)
Caenorhabditis elegans, WormEnrichr library GO Biological Process AutoRIF

Set type: genes linked to the term through PubMed papers that mention both

Genes (52):
atf-2 lin-1 bli-3 plp-1 ceh-18 lin-12 mpk-1 end-3 duox-2 clr-1 daf-2 cdf-1 wrm-1 atf-7 let-756 inx-14 tir-1 daf-16 cdf-2 daf-18 let-60 lin-45 catp-1 ksr-1 cbp-1
mom-4 sur-7 tbx-43 tbx-35 sek-1 lin-14 egl-17 pal-1 wwp-1 med-1 end-1 amx-2 skn-1 nsy-1 F46C5.9 egl-15 pmk-1 inx-22 lig-4 ndk-1 alx-1 sur-6 dkf-2 tpa-1 pop-1
hif-1 lit-1
